Gene set: positive regulation of gene expression, epigenetic (GO:0045815)
Species: Drosophila melanogaster
Database: FlyEnrichr library GO Biological Process 2018
Set type: genes annotated to a Gene Ontology biological process

Genes (18):
- gpp (grappa)
- FRG1 (FSHD region gene 1)
- esc (extra sexcombs)
- ash1 (absent, small, or homeotic discs 1)
- e(y)3 (enhancer of yellow 3)
- pho (pleiohomeotic)
- Bap170 (Brahma associated protein 170kD)
- tara (taranis)
- tna (tonalli)
- msl-1 (male-specific lethal 1)
- msl-3 (male-specific lethal 3)
- su(Hw) (suppressor of Hairy wing)
- JIL-1 (JIL-1 kinase)
- e(y)2 (enhancer of yellow 2)
- Ada3 (transcriptional Adaptor 3)
- CG40228 (uncharacterized protein)
- polybromo (polybromo)
- ash2 (absent, small, or homeotic discs 2)
